Set: U-937
Species: Homo sapiens
Database: Harmonizome dataset Klijn et al., Nat. Biotechnol., 2015 Cell Line Gene CNV Profiles
Set type: cell line
Association: gene-cell line associations by copy number variation of gene across cell lines
Measurement: copy number variation by microarray

High copy number (1154):
ITGA6, PDK1, DYNC1I2, FANCE, DLX1, DLX2, SCUBE3, TEAD3, CDCA7, RAPGEF4-AS1, RAPGEF4, DEF6, PPARD, METAP1D, HAT1, RPL10A, ZNF76, LINC00353, TULP1, CLPSL1, CLPSL2, LOC285847, ARMC12, MIR5690, FKBP5,
CLPS, LHFPL5, SRPK1, FGF7, LINC01432, FAM227B, TCP11, PNPLA1, OR4F15, OR4F6, SLC25A12, ANKS1A, LOC284788, DTWD1, LINC00559, DUT, PEAK1, ZNF804A, SLC26A8, SLC12A1, MYEF2, CTXN2, SLC24A5, BNIP5, FTCDNL1,
MIR933, ATP5MC3, ATF2, SHC4, LINC00433, MAP3K20-AS1, EID1, STARD5, LINC00597, CEP152, IL16, SF3B1, MOB4, HSPE1-MOB4, HSPD1, HSPE1, COQ10B, MIR4716, PMS1, GALK2, ANKRD44, RNU6-19P, HACD3, INTS14, SLC24A1,
RUNX2, SPG21, CHRNA3, CIAO2A, UBAP1L, DPP8, SECISBP2L, HECW2, USP3-AS1, FBXL22, CHRNA5, HERC1, COPS2, PSMA4, HYKK, KBTBD13, RASL12, SLC51B, NDUFAF4P1, MIR1266, MTFMT, USP3, IGDCC4, GTF3C3, PDCD7,
CLPX, IREB2, CCDC150, LOC100130452, DNAH7, CILP, RFTN2, CGNL1, PLCL1, OSGEPL1, ORMDL1, GPR155, SLC39A10, TFAP2D, TFAP2B, SNX1, ANKAR, BOLL, MARS2, C2orf66, PGAP1, ANKDD1A, ITGA4, MGC15885, PPIB,
SNX22, PCGEM1, BRPF3, FBN1, MIR548AE1, MAP3K20, MIR4437, UBE2E3, HIBCH, DAPK2, TRIP4, TSPAN3, TLNRD1, MIR4514, MESD, CEMIP, LOC645405, CERKL, MIR549A, PCLAF, ITPRID2, IGDCC3, RNU5B-1, PARP16, RNU5A-1,
MYO5C, LNPK, PJVK, PLEKHA3, FKBP7, GNB5, BCL2L10, SEC11A, TMC3, CSNK1G1, MAPK6, CHN1, MIR422A, PRKRA, STK17B, AKAP19, LIPC, SP9, CIRSR, SCRN3, H3P6, MYO5A, ASNSD1, CHRNA1, WIPF1,
RCN2, LOC100128905, SLC40A1, SP3, ZNF592, IMP3, SNX33, WDR75, EFL1P1, SNUPN, PTPN9, ZFAND6, NEUROD1, ETV7, MFSD6, NEMP2, INPP1, CFAP161, LOC100130171, ADGRF1, ZSCAN2, SCAND2P, WDR73, CIMAP1C, DNM1P35,
MIR4313, NMB, UACA, BCL2A1, HNRNPA3, MIR4444-1, NFE2L2, RCAN2, CYP19A1, LOC441728, MIR3128, PPP1R1C, MINDY2, PRTG, LINC00379, ST20-AS1, ALPK3, MSTN, SMAD3, HDC, DNAAF4, SCARNA14, TIPIN, MAP2K1, LINC00933,
UBE2Q2P1, GOLGA6L5P, LOC642423, DNM1P41, GOLGA2P7, LOC440300, UBE2Q2P16, GLDN, CLIC5, CDKN1A, SMAD6, CCPG1, DNAAF4-CCPG1, PIERCE2, MIR628, NABP1, PDE11A, MIR4713, AP4E1, SNORD16, SNAPC5, RPL4, SNORD18A, SNORD18C, SNORD18B,
ZWILCH, MIR4512, LCTL, STAT1, GABPB1-IT1, GABPB1-AS1, STAT4, CAVIN2, MIR4712, IQCH, ZSWIM2, LINC01305, SPPL2A, GOLGA2P11, CALML4, CLN6, OSBPL6, MAPK13, GABPB1, ENPP5, MAPK14, LEO1, TMOD3, LINC00410, RNU6-75P,
RBM45, MIR622, ENPP4, ADGRF5, IQCH-AS1, MEP1A, CSPG4, CYP39A1, NAB1, MIR18A, MIR92A1, MIR17, MIR20A, MIR19A, MIR17HG, MIR19B1, ADGRF4, FBXO25, ANKRD66, PYGO1, UBE2Q2, ATP8B4, SLC27A2, ST20, PDE1A,
ADPGK, CMTR1, SRSF3, TDRP, FBXO22-AS1, FBXO22, LOC100130691, BBS4, HIGD2B, MIR630, GOLGA6B, LOC646670, RFX7, MTHFS, DCAF13P3, ADPGK-AS1, ST20-MTHFS, GLS, C2CD4B, PSTPIP1, HSP90AB4P, USP8, ADAM10, TIPE3, PLA2G7, NCKAP1,
AAGAB, SNORA31, TPT1, ONECUT1, NEDD4, RAB44, FAH, NRG4, TMOD2, OPN5, LOC100505985, DEFB112, DEFB110, TMEM266, OLA1, C15orf61, STK38, MRPS18A, RSPH9, MAD2L1BP, GTPBP2, TJAP1, DLK2, LRRC73, YIPF3,
POLR1C, TRPM7, POLH, FGD2, ABCC10, SIN3A, FAM171B, XPO5, GCM1, TNFRSF21, SCG3, PIAS1, PGK2, CRISP2, CRISP3, SLC4A11, PXT1, RNF8, USP50, ITPA, PIGB, KCTD20, MIR3925, DDRGK1, PDE8A,
GSTA3, MIR3713, EFHC1, SLC25A27, TDRD6, PAQR8, CPNE5, IFT70A, AGPS, IFT70B, PPIL1, SCAPER, PTCHD4, TRAM2, NUFIP1, CD2AP, VEGFA, PEX6, GNMT, ADGRF2P, MTCH1, GPALPP1, ABHD17C, ATOSA, ZNF318,
DEFB133, DEFB114, DEFB113, DLEU1, CCDC167, DENND4A, MIR4511, ITM2B, RB1-DT, RHAG, ARPP19, TBC1D22B, RUBCNL, LYSMD2, DNAAF9, MIR15A, MIR16-1, DMXL2, DLEU2, TMEM217, PIM1, LINC00563, RCBTB2, CDS2, INTS6-AS1,
GCNT3, INTS6, CRISP1, GTF2A2, BNIP2, ST13P4, MIR5685, PI16, RN7SK, CILK1, FBXO9, GSTA4, RB1, LPAR6, NUP35, STK35, SLC29A1, ISL2, ETFA, TYRO3P, SLC23A2, FRZB, MIR4642, CDC5L, CAPN11,
MRPL14, TMEM63B, DUSP19, ELOVL5, PCNA, PCNA-AS1, CRABP1, TMEM230, LZTS3, GSTA1, GSTA2, UBR2, SLC22A7, CRIP3, AKAP13, FASTKD5, RNU6-68P, MIR3613, CD93, SPRYD7, KCNRG, TRIM13, CTAGE10P, TGM3, PDYN,
LINC00462, CNPY3, UBOX5, RPS16P5, PRND, SUPT3H, PKHD1, DNAJC10, LINC00656, FLJ45825, MIR4462, UBOX5-AS1, CSNK2A1, GSTA5, PTCRA, PRNT, ZCCHC3, TBC1D20, LINC01431, NXT1, LCP1, MCM3, GSTA7P, TMEFF2, MDGA1,
LOC100505664, CST11, RASSF2, CSTL1, GZF1, TGM6, NRSN2-AS1, SOX12, EBPL, C6orf141, LOC100289308, C6orf89, ZC3H13, AARS2, TRAM2-AS1, TMEM74B, DRC5, MIR4647, SLC35B2, LINC03040, HSP90AB1, NFKBIE, TMEM151B, PSMF1, CST1,
MIR586, NRSN2, SPATS1, RBCK1, NAPB, ARL11, C20orf202, CST8, LOC100289473, PTPRA, COL21A1, THBD, LOC388780, SNRPB, SNORD119, CST2, PCED1A, MMUT, VPS16, CST5, C20orf96, MOCS1, IL17F, RSPO4, LINC00658,
RNASEH2B, RNASEH2B-AS1, NFYA, APOBEC2, OARD1, ADCY10P1, TREML1, TREM2, TSPO2, UNC5CL, DAAM2, TCF15, CST9, CPB2-AS1, DLEU7-AS1, CPB2, CENPQ, TDRG1, GLYATL3, TREML2, CST3, DNAH8, TRIB3, SSTR4, AVP,
CST13P, TREML3P, LOC100505635, GOLGA6L3P, CST9L, IL17A, MLIP, ESD, FOXA2, SRXN1, GCLC, MAVS, LINC00654, LINC00261, SPEF1, CDC25B, CENPB, LRCH1, ZFAND3, TMEM239, GNRH2, PRNP, LOC643406, ANGPT4, LINC00951,
FNDC3A, PANK2, TREML4, SIRPG, MIR103B2, MIR103A2, CST4, TRERF1, RCBTB1, CDADC1, RNF24, MIR206, MIR133B, MLNR, MRPS26, AP5S1, LOC100131047, SCRT2, TINAG, LRFN2, ATRN, CYSLTR2, KLHL31, SETDB2, BTBD9,
ZNF343, SIRPB1, RAD21L1, SNPH, ADISSP, PRICKLE4, TOMM6, SIGLEC1, SACK1B, TMEM14A, MLIP-IT1, TREML5P, TREM1, FAM110A, HSPA12B, C20orf141, PRPH2, CPXM1, KIF6, SIRPB2, PHF11, LOC730101, PEX39, CAB39L, SIRPD,
RPL7L1, MIR1297, FOXP4, GPCPD1, LOC100505711, LRRC1, ADAM33, FRS3, NCR2, NSFL1C, ATP6V0CP3, FLJ38717, TBCC, DEFB132, BTBD9-AS1, TAF8, HTR2A, CCND3, BYSL, MED20, TRMT6, NOP56, SHLD1, MIR4641, BICRAL,
IDH3B, SNORD86, SNORD57, SNORA51, SNORD110, SNORD56, MBNL2, GFRA4, USP49, OXT, TFEB, MIR1292, EBF4, SDCBP2, MCM8, MDFI, CHGB, TMC2, ATXN8OS, LRRN4, GINS1, FERMT1, KCNK17, FKBP1A-SDCBP2, PGC,
MRPS10, GUCA1B, GUCA1A, CRLS1, KCNK16, SDCBP2-AS1, C6orf132, GLP1R, SIAH3, C13orf42, SAYSD1, LINC00558, BMP2, KCNK5, RBM26-AS1, PROKR2, FKBP1A, FAM182A, LOC100134868, RBM26, COMMD6, GLO1, DEFB129, NDFIP2-AS1, NCOR1P1,
DLEU7, CLDN10, LMO7, NEO1, ARIH1, NDFIP2, UCHL3, TM9SF2, FEM1B, DEFB126, DAOA-AS1, DAOA, DOCK9, SNAP25-AS1, NCAPG2, ARGLU1-DT, CLDN10-AS1, LINC00443, DEFB128, MIR3169, ARGLU1, DEFB127, GCOM1, HAO1, MIR623,
FKSG29, UBAC2, GPR183, TMX4, RNU6-83P, DUSP15, TPX2, SCEL, MYLK2, KPNA3, UBAC2-AS1, FOXS1, GPR18, ZNF280D, SERPINE3, MKKS, WDR72, BCL2L1, CTAGE11P, LIG4, ABHD13, COX4I2, ITGAV, UNC13C, ANKEF1,
TPP2, PDRG1, TTLL9, METTL21C, DEFB125, FAM81A, PPP2R5D, RAB11A, ZNF609, ZNF385B, GPC5-AS1, DST, CACNA2D3, ESRG, GTF2F2, GLT8D1, SNORD19, SNORD69, GNL3, SNORD19B, SPCS1, PBRM1, CACNA2D3-AS1, DOCK3, NEK4,
OBI1-AS1, EFNB2, KLHL1, MIR5693, TASOR, WNT5A, DIS3L, ITIH3, UQCC5, MAP2K5, CCDC66, LRTM1, ITIH1, SMARCC1, MIR4787, IQCF6, IQCF4P, IQCF2, IQCF3, IQCF5, STIMATE, STIMATE-MUSTN1, ERC2-IT1, GRM2, TEX264,
ACTR8, SELENOK, GPR62, ERC2, PCBP4, ABHD14B, MIR3938, PHF7, BAP1, NT5DC2, ARNT2, KIF9-AS1, CHDH, PARP3, CACNA1D, ARHGEF3, ITIH4, MUSTN1, DNAH1, RAD54L2, IQCF1, MIRLET7G, WDR82, MIR135A1, GLYCTK,
ABHD14A, STAB1, IL17RB, SFMBT1, SETD2, ACY1, ABHD14A-ACY1, TNNC1, SEMA3G, RPL29, LINC00696, DUSP7, NRADDP, APEH, RBM6, RRP9, ALAS1, TLR9, DCAF1, TWF2, NBEAL2, NISCH, CSPG5, ARF4, PPM1M,
DHX30, PDE12, RBM15B, MANF, PLCB1, TOPAZ1, AMIGO3, POC1A, MIR1226, RNF123, MST1, DNAH12, TCAIM, ZNF35, KIAA1143, KIF15, ZNF501, ZNF502, RBM5, RBM5-AS1, ELP6, BSN, CCDC12, MAP4, QRICH1,
ZNF589, APPL1, DENND6A, MIR138-1, RFT1, MON1A, PTPN23, IL17RD, SHISA5, KLHL18, ZNF197, SCAP, SLMAP, LIMD1, RHOA, GPX1, GMPPB, ASB14, MST1R, PRSS42P, PRSS46P, PRSS45P, ZKSCAN7, DAG1, KIF9,
CDHR4, TGM4, C3orf62, MIR4443, CAMP, STGC3, MIR4271, TREX1, TMEM89, PFKFB4, MIR711, COL7A1, UQCRC1, NICN1, AMT, TCTA, UCN2, BSN-DT, ATRIP, USP4, MIR564, TMEM42, SLC6A20, NME6, IP6K1,
IP6K2, INKA1, MIR5193, PRSS50, TRAIP, ZNF660, ZMYND10, PTH1R, UBA7, ARIH2, TKT, P4HTM, ARIH2OS, CAMKV, ZDHHC3, SPINK8, QARS, SEMA3F-AS1, ABHD6, SLC26A6, DALRD3, WDR6, MIR425, NDUFAF3, MIR191,
IMPDH2, TMIE, ARHGEF3-AS1, LIMD1-AS1, FLNB, SPATA12, DNASE1L3, PRKAR2A, SACM1L, USP19, IHO1, HYAL1, ZNF852, ZNF445, C3orf86P, LOC100506319, MIR2115, ABHD5, ANO10, HYAL2, CYB561D2, LAMB2, SLC25A20, TUSC2, NCKIPSD,
MIR4793, CELSR3, TMA7, PRKAR2A-AS1, NPRL2, RASSF1, LARS2-AS1, KCTD12, EXOSC7, FYCO1, MAPKAPK3, RPS4Y1, C3orf18, MYL3, HEMK1, FBXW12, CXCR6, CCR3, CCR9, TMEM115, CISH, DCP1A, CRIPTO, CFAP20DC, LZTFL1,
SEMA3B, LSMEM2, CCR1, IFRD2, NAA80, HYAL3, HESX1, FLNB-AS1, PLXNB1, GNAT1, CCDC51, SLC38A3, CDC25A, SEMA3F, LRRC2, RPP14, GNAI2, CCRL2, LARS2, LOC100132146, CCR2, CCR5, SNRK, ALS2CL, LAMB2P1,
TBC1D4, SNRK-AS1, CACNA2D2, SHOX, PPP2R3B, MIR3690, XGY2, SRY, AKAP17A, P2RY8, CD99P1, LTF, RTP3, MIR566, SLX4IP, PXK, CCDC71, KLHDC8B, CIMIP7, ACOX2, ULK4, CLEC3B, XCR1, PRKCD, FRG2C,
TOP2B, PDHB, LOC285299, PTPRG, LINC00960, NGLY1, FLJ20518, DUX5, DUX3, KCTD6, MIR4273, AZI2, OXSM, CDCP1, ROBO2, ROBO1, MIR4442, LINC00692, CMC1, TMEM158, ZNF717, GASK1A, PTPRG-AS1, RPL36P20, VENTXP7,
TRAK1, CEP15, CTNNB1, POMGNT2, IRS2, GEMIN2P2, ZCWPW2, CYP8B1, MIR3923, FHIT, MYRIP, CTBP1-DT, KRABD1-AS1, KRABD1, CCDC13, CCDC13-AS1, ZNF662, ZFY, MOBP, SNORA6, SNORA62, RPSA, ZBTB47, FAM107A, CCK,
LOC100130872, SLC4A7, NKTR, SS18L2, KCNH8, SEC22C, KLHL40, LYZL4, HHATL, MIR4275, ID2B, MAEA, DZIP1, LOC100133461, CTBP1, CNTN3, THRB-AS1, ACKR2, MIR378D1, FEZF2, MIR4791, CTBP1-AS, HIGD1A, ZNF385D, RBMS3,
ZNF620, ZNF619, RPL14

Low copy number (453):
MIR4316, MIR4269, USP36, FLJ45079, PGS1, LGALS3BP, TIMP2, ENGASE, CANT1, MIR2467, CEP295NL, LOC100128563, C1QTNF1-AS1, C1QTNF1, SYNGR2, IL40, TK1, AFMID, BIRC5, SEPTIN9, TMEM235, RBFOX3, CYTH1, DNAH17, TNRC6C,
SEC14L1, TMC6, TMC8, SCARNA16, SNHG20, SOCS3, TMEM14EP, PACSIN2, MPPED1, LOC100507351, LOC100132174, MGAT5B, SHISAL1, TTLL12, FBLN1, TTLL1, BIK, EFCAB6-AS1, LOC100506679, MCAT, TSPO, CYP2C19, IL3, ACSL6, SCUBE1,
AMY1A, AMY2A, PHF21B, LOC90834, LOC150935, EFCAB6, CARINH, SLC22A5, IRF1, CSF2, MINAR2, KIF1A, CELSR1, PRR5-ARHGAP8, TBC1D22A, KIAA0930, PARVB, LOC100506737, MIR1249, ARHGAP8, GRAMD4, PRR5, LOC100506813, PNPLA3, RTL6,
PARVG, LINC00207, SAMM50, SIRAL2, CCNI2, SOWAHA, SEPTIN8, SHROOM1, ATXN10, SULT4A1, NUP50-DT, SLC22A4, MIR3936HG, UPK3A, AFF4, LEAP2, RIBC2, NUP50, PNPLA5, ZCCHC10, P4HA2, PDLIM4, UQCRQ, GDF9, HSPA4,
LINC00229, RAD50, KIF3A, IL13, IL4, MIR3936, LOC728637, IL5, ISOC1, MIR4633, SLC27A6, MIR4460, MIR4786, SPMIP10, FBN2, SLC12A2-DT, CCDC192, ADAMTS19, SLC12A2, MIR4762, NDUFA10, WNT7B, CHSY3, MIRLET7BHG, OTOS,
MIR3619, GPC1, PP14571, MIR149, COPS9, ANKMY1, HDAC4, SMC1B, CERK, LOC100129138, TTC38, GTSE1-DT, PKDREJ, GTSE1, TRMU, CDPF1, PPARA, TBC1D22A-AS1, MIRLET7A3, MIRLET7B, MIR4763, HDLBP, LOC401040, ANO7, AMY1C,
AMY1B, AQP12B, AQP12A, LOC730668, FNIP1, PRR34-AS1, PRR34, LINC00899, GPR35, DUSP28, OR6B2, OR6B3, PRR21, RNPEPL1, CAPN10, MIR3667, MIR3667HG, CDC42SE2, RAPGEF6, LPEQ6126, LINC00898, LYRM7, HINT1, MIR5587, LINC00235,
BOK, THAP4, ATG4B, DTYMK, LOC339685, PPP1R7, AGXT, ING5, TAFA5, PASK, BOK-AS1, CTXN3, SNED1, STK25, PDCD1, LOC285095, LOC728208, D2HGDH, LOC284933, MAB21L4, LOC728763, LOC200772, FARP2, MIR4535, SEPTIN2,
LINC01310, LMNB1, MIR3133, MIR3201, RTP5, MTERF4, GAL3ST2, NEU4, LOC100289034, LOC728323, BTNL3, LOC643339, LOC100509490, FLJ38379, XYLT1, RAD9A, CLCF1, POLD4, PPP1CA, TBC1D10C, LOC100130987, CARNS1, SART1, DQX1, LBX2,
PCGF1, TLX2, LBX2-AS1, AUP1, TTC31, TSGA10IP, WBP1, MOGS, CCDC142, MRPL53, RPS6KB2, EIF1AD, BANF1, CST6, PTPRCAP, PXYLP1, KLC2, CATSPER1, YIF1A, TMEM151A, RAB1B, CNIH2, MBNL1, MYEOV, INO80B-WBP1,
CORO1B, SDK2, WFIKKN2, OTOP2, LINC00881, LOXL3, HTRA2, DOK1, OTOP3, INO80B, RTKN, C2orf81, WDR54, HMGA1P8, ABCC3, CACNA1G, CD248, RIN1, LINC00880, SLC7A14, MIR3164, SPATA20, CACNA1G-AS1, DLX3, DLX4,
EPN3, MUC20, CDC42EP4, SPSB4, TPCN2, BRMS1, DRAP1, HID1, SAMD14, CACNG5, SGCA, H1-9P, COL1A1, PPP1R9B, FADS6, USH1G, EPHB3, B3GNT1, SLC39A11, C11orf68, MIR570, PACS1, FDXR, CACNG4, MIR570HG,
ATOH8, DCTN1, DCTN1-AS1, ACSF2, GPR152, SLC38A12, MYCBPAP, SDHAP2, RGS9, LOC100505920, GRIN2C, CPSF4L, RAB11FIP3, LRRC31, CCND1, LTO1, HOXB-AS3, HOXB6, HOXB7, ANKRD40, SEC62, HOXB8, NGFR, SP6, M1AP,
LOC100288866, ANKRD13D, SCRN2, LRRC46, SSH3, GRK2, SAMD7, LRRC59, LOC100128164, EME1, LINC00511, MRPL10, GPR160, SCN4A, SP2, LOC100506325, TMEM134, CABP4, CLDN11, LUC7L3, OSBPL7, RAB11FIP5, TAC4, FLJ45513, MRAS,
TRH, CD300LD-AS1, CD300LD, CD300E, LOC100287290, ARSG, CDK2AP2, PITPNM1, LRRC15, CABP2, KCNAB1-AS2, CHAD, LRRIQ4, GAL3ST3, CDR2L, PNPO, MRPL27, MUC4, CD300LF, ESYT3, CD300C, PHB1, CSHL1, GH1, CD79B,
MIR10A, HOXB4, HOXB5, ZBTB38, PRR15L, PDK2, HOXB3, LRRC34, MYNN, TERC, ACTRT3, TMEM92, RSAD1, AIP, COPZ2, SLC29A2, MIR196A1, NAT9, KDM2A, ANKRD40CL, BPESC1, ABCF3, AP2M1, EIF2B5, HOXB9,
IGHMBP2, ERN1, SNORD66, EIF4G1, CDK5RAP3, DNAJB8, TOB1-AS1, TOB1, NFE2L1, DVL3, SNORD1A, MIR3137, DNAJB8-AS1, SNHG16, GSTP1, FAM131A, DPP3, ITGA3, LOC284080, AMOTL2, BDH1, ST6GALNAC2, PSMD2, KCNAB1, XXYLT1,
LOC646730, CSH2, CLCN2, THPO, POLR2H, HK2, CHRD, BBS1, ECE2, RHOD, SYT12, MIR635, CAMK2N2, MRPL11, NPAS4, PELI3, MIR634, C11orf86, RARRES1, CD300LB, RAB37, PC, LOC100129516, CCNL1, MIR152,
WIPI1, TCF7L1, VWA5B2
